Organism: Homo sapiens
Source: Harmonizome dataset HMDB Metabolites of Enzymes
Set type: metabolite
Association: protein-metabolite associations by manual literature curation
Measurement: association by literature curation

Genes (34):
APOA1, APOA4, APOA5, APOB, APOC3, APOE, CD36, CEL, CES1, CETP, CPT1A, CPT1B, CPT2, DGAT1, DGAT2, LIPA, LIPC, LIPE, LIPF, LIPG, LPL, MGLL, MOGAT1, MOGAT2, MOGAT3,
MTTP, P4HB, PLB1, PNLIP, PNLIPRP1, PNLIPRP2, PNPLA3, PNPLA4, SLC27A1

Gene set: TG(18:3(6Z,9Z,12Z)/22:6(4Z,7Z,10Z,13Z,16Z,19Z)/22:5(7Z,10Z,13Z,16Z,19Z))
Link: http://www.hmdb.ca/metabolites/HMDB53248
